Organism: Caenorhabditis elegans
Source: WormEnrichr library Coexpression Predicted GO Biological Process 2018
Set type: genes predicted for the term from their co-expression with genes already linked to it

Genes (119):
ain-1 arch-1 arf-1 arx-6 atg-5 brc-1 C43E11.9 C56E6.2 casc-3 cdc-14 cdk-4 cdl-1 cdt-1 cebp-2 cec-4 ced-4 ceh-13 ceh-16 ceh-20 ceh-27 ceh-38 cic-1 cks-1 cni-1 copz-1
cpsf-4 cst-1 daf-25 dhhc-1 dpff-1 dpy-30 ekl-4 elof-1 emc-6 emg-1 ergi-1 exc-4 exos-7 F25G6.8 F54E7.9 flh-2 gfl-1 gna-1 gut-2 ham-1 hel-1 his-72 hlh-14 hmg-1.1 hmg-1.2
hpl-1 hst-6 josd-1 kal-1 kbp-2 kin-10 let-19 let-418 let-607 lin-32 lin-40 lnp-1 lsm-1 lsy-2 madf-2 mbk-2 mdt-10 mdt-18 memb-1 mif-3 mig-2 mls-2 mrg-1 nfyb-1 pbrm-1
pen-2 pha-4 pig-1 pro-1 rabr-1 rnp-1 rnp-2 rsp-4 sam-4 sec-61.B sec-61.G sek-3 sel-12 sex-1 sld-5 snr-1 snr-3 snu-13 sorf-1 sox-2 swt-4 sys-1 T23G11.7 tiar-1 tmem-208
top-1 trpp-3 tsp-21 ubc-16 ubh-2 unc-130 unc-59 unc-61 unc-62 unc-84 vab-23 vhl-1 W09G3.8 wrm-1 Y17G7B.18 Y41E3.8 Y48A6B.3 Y54E10A.10 Y54G11A.9

Set: regulation of cell cycle G1/S phase transition (GO:1902806)
